Organism: Mus musculus
Source: Alliance of Genome Resources disease annotations
Evidence codes: IEA electronic annotation

Associated genes (1):
- Ctsc (cathepsin C): implicated via orthology, IEA based on CTSC (Hsa)

Disease: Papillon-Lefevre disease
An ectodermal dysplasia that is characterized by palmoplantar keratoderma associated with early-onset periodontitis and has material basis in homozygous or compound heterozygous mutation in the cathepsin C gene on chromosome 11q14.
Identifier: DOID:3389
Synonyms: Haim Monk Syndrome; keratosis palmoplantaris with periodontopathia; keratosis palmoplantar periodontopathies; keratosis palmoplantar periodontopathy; palmoplantar keratoderma with periodontitis; PALS
Parent terms: is a autosomal recessive disease; is a tooth disease; is a ectodermal dysplasia; is a periodontal disease; is a palmoplantar keratosis
